Organism: Homo sapiens
Source: DisGeNET, all sources
Class: Disease or Syndrome

Score 0.3 or more (1):
FGFR3

Score below 0.1, mostly text-mined (19):
- BCL2 (BCL2 apoptosis regulator)
- ACHE (acetylcholinesterase (Yt blood group))
- CD38 (CD38 molecule)
- CTLA4 (cytotoxic T-lymphocyte associated protein 4)
- FGF2 (fibroblast growth factor 2)
- HRAS (HRas proto-oncogene, GTPase)
- HSPG2 (heparan sulfate proteoglycan 2)
- NPR2 (natriuretic peptide receptor 2)
- P2RX7 (purinergic receptor P2X 7)
- PTH (parathyroid hormone)
- RAF1 (Raf-1 proto-oncogene, serine/threonine kinase)
- SLC6A3 (solute carrier family 6 member 3)
- STAT1 (signal transducer and activator of transcription 1)
- TLR4 (toll like receptor 4)
- TNF (tumor necrosis factor)
- TRPV1 (transient receptor potential cation channel subfamily V member 1)
- TNFRSF18 (TNF receptor superfamily member 18)
- PTRH1 (peptidyl-tRNA hydrolase 1 homolog)
- TLX1NB (TLX1 neighbor)

Disease: THANATOPHORIC DYSPLASIA, TYPE I (disorder)
UMLS: C1868678
